non-arteritic anterior ischemic optic neuropathy
Xenopus laevis, Alliance of Genome Resources disease annotations

An anterior ischemic optic neuropathy that is characterized by near-complete vision loss caused by acute ischemic damage to the optic nerve due to non-inflammatory small vessel disease.

Identifier: DOID:0050864
Synonyms: NAION; non-arteritic AION; non-arteritic anterior ischaemic optic neuropathy; nonarteritic anterior ischaemic optic neuropathy; nonarteritic anterior ischemic optic neuropathy
Parent terms: is a anterior ischemic optic neuropathy
Evidence codes: IEA electronic annotation

Associated genes (9):
- ace.L (angiotensin I converting enzyme L homeolog): implicated via orthology, IEA based on ACE (Hsa)
- crp.2.L (C-reactive protein, pentraxin-related, gene 2 L homeolog): marker via orthology, IEA based on CRP (Hsa)
- crp.2.S (C-reactive protein, pentraxin-related, gene 2 S homeolog): marker via orthology, IEA based on CRP (Hsa)
- crp.4.L (C-reactive protein, pentraxin-related, gene 4 L homeolog): marker via orthology, IEA based on CRP (Hsa)
- crp.L (C-reactive protein, pentraxin-related L homeolog): marker via orthology, IEA based on CRP (Hsa)
- f5.L (coagulation factor V (proaccelerin, labile factor) L homeolog): implicated via orthology, IEA based on F5 (Hsa)
- itgb3.L (integrin subunit beta 3 L homeolog): implicated via orthology, IEA based on ITGB3 (Hsa)
- mthfr.L (methylenetetrahydrofolate reductase (NAD(P)H) L homeolog): implicated via orthology, IEA based on MTHFR (Hsa)
- mthfr.S (methylenetetrahydrofolate reductase (NAD(P)H) S homeolog): implicated via orthology, IEA based on MTHFR (Hsa)
